GO term: succinate transport
Species: Danio rerio
Database: Gene Ontology annotations
Description: The directed movement of succinate, the dianion of ethane dicarboxylic acid, into, out of or within a cell, or between cells, by means of some agent such as a transporter or pore.
Identifier: GO:0015744
Parent terms: is a C4-dicarboxylate transport
Child terms with annotated genes: succinate transmembrane transport (4)
Aspect: biological process
Evidence codes: IBA biological aspect of ancestor

Genes annotated directly (1):
- slc13a5a (solute carrier family 13 member 5a): involved in, IBA

Further genes annotated to more specific terms (3):
- slc25a10a (solute carrier family 25 member 10a)
- slc25a1a (solute carrier family 25 member 1a)
- slc25a1b (slc25a1 solute carrier family 25 member 1b)
